CEBPB C2C12 MM9
Mus musculus (genes given as human orthologs), ChEA3, ENCODE ChIP-seq library

Content: genes bound by the factor in one ENCODE ChIP-seq experiment

Putative targets (1290):
AAAS, AACS, AARS1, AASDHPPT, ABCA12, ABCA5, ABCB8, ABCC3, ABCC5, ABCF2, ABHD11, ABRAXAS1, ACAD10, ACAD9, ACADSB, ACAT2, ACP2, ACSL1, ACSS2, ACTG1, ACTN3, ACVR2A, ADAMTSL4, ADCY8, ADGRG3,
ADGRL3, ADH7, ADIPOQ, ADIPOR1, AEBP1, AFG3L2, AFMID, AGBL5, AHI1, AIG1, AKAP13, AKAP7, AKT1S1, AKTIP, ALDH18A1, ALDH1L2, ALG1, ALG11, ALOXE3, AMPD2, AMZ2, ANAPC2, ANG, ANGPT1, ANGPTL4,
ANKHD1, ANKMY1, ANKMY2, ANKRD1, ANKRD10, ANKRD40, ANP32B, ANTXR2, ANXA1, AOX1, AP5S1, APBA3, APC, APOB, ARF5, ARHGAP24, ARHGAP35, ARHGEF1, ARHGEF10, ARHGEF2, ARHGEF40, ARID2, ARID4A, ARID5A, ARID5B,
ARL1, ARL6IP5, ARMC5, ARSB, ART3, ASB5, ASCL5, ASGR1, ATAD2, ATF1, ATF3, ATF4, ATF6, ATF7, ATG10, ATG16L1, ATG9B, ATL3, ATN1, ATOH1, ATP13A3, ATP1A3, ATP6V0A1, ATP6V1F, ATP6V1G1,
ATP6V1G2, ATP7B, ATRNL1, ATXN2L, AVEN, AXL, B3GNT2, BAALC, BAZ1B, BBS5, BCAT1, BCDIN3D, BCL2L15, BCL6, BCL6B, BCLAF1, BCR, BECN1, BHLHE40, BHLHE41, BIN1, BIRC5, BIVM, BLCAP, BLNK,
BLOC1S1, BLOC1S4, BLOC1S6, BLTP3A, BMF, BMP8B, BMS1, BNIP1, BPIFC, BRAP, BRCA1, BRD4, BRIP1, BTBD19, BTF3L4, BTN1A1, BUD31, BZW2, C12orf57, C1QBP, CABP1, CACNA1F, CACNB2, CACUL1, CALCRL,
CALD1, CALHM5, CAMK2N2, CAMKMT, CAMP, CANT1, CANX, CAPN10, CARS1, CASK, CAST, CBX3, CBX4, CCDC107, CCDC122, CCDC174, CCDC22, CCDC47, CCDC97, CCN1, CCN3, CCN4, CCNG2, CCNL1, CCNT1,
CCNY, CCP110, CCT4, CD2BP2, CD320, CD44, CD47, CD53, CD9, CDC14A, CDC16, CDC42EP2, CDC42SE1, CDH10, CDK19, CDK2AP2, CDK4, CDKN1B, CDNF, CEBPB, CENPB, CENPL, CENPP, CEP120, CEP95,
CERKL, CHAC1, CHADL, CHD1, CHD2, CHEK1, CHKA, CHRNA1, CHRND, CIAPIN1, CKAP2L, CKS1B, CLCA1, CLCC1, CLCF1, CLCN6, CLEC12A, CLEC2D, CLIC4, CLINT1, CLK4, CNOT12, CNPY3, CNTD1, CNTROB,
COA3, COASY, COL12A1, COL8A1, COMMD4, COP1, COPE, COQ5, COQ9, COTL1, COX15, COX19, COX5A, CP, CPOX, CPQ, CPSF4, CREB3L1, CREB5, CRY1, CRY2, CRYBG1, CSDE1, CSNK1A1, CSNK1D,
CSNK1G2, CTBS, CTDSPL2, CTPS2, CTSL, CTU2, CUTC, CYB5D1, CYB5D2, CYB5R4, CYP24A1, CYP27A1, CYP39A1, CYP51A1, CYP8B1, CYTH1, DAPK3, DARS2, DCAF11, DCAF6, DCAKD, DCK, DCLRE1C, DDB2, DDIT3,
DDX19B, DDX25, DDX42, DDX49, DDX5, DDX50, DEDD2, DEGS1, DENND1B, DEPDC5, DERL2, DESI1, DGAT1, DHRS7, DHRS7B, DHRS9, DHX33, DIDO1, DLD, DLEU2, DLGAP5, DLX1, DLX4, DNAI7, DNAJB6,
DNAJB9, DNAJC27, DNM3OS, DNPEP, DPAGT1, DPH3, DPH5, DPP9, DPT, DPY19L4, DPYSL3, DRAM1, DRC10, DSE, DTNBP1, DTYMK, DUS1L, DUS3L, DUSP13B, DUSP16, DUSP18, DUSP6, DVL2, DYNAP, DYNLT2B,
DYNLT4, E4F1, EAPP, EBAG9, ECHDC3, ECHS1, EHD1, EID2B, EIF1, EIF2B5, EIF2S2, EIF3C, EIF4A1, EIF4A2, EIF4EBP1, EIF4EBP2, EIF5A, ELOVL1, ENAH, ENC1, ENPP2, ENTHD1, EPHA1, EPRS1, ERCC8,
ERI3, ERO1A, ESD, ESR1, ESRRA, ESYT1, ESYT2, ETF1, ETFRF1, ETV6, EVI5L, EXOC6B, EXT2, EXTL3, F2R, F7, FADS3, FAIM, FAM107B, FAM111A, FAM13B, FAM13C, FAM168A, FAM193A, FAM234A,
FANCL, FARP1, FAU, FBXL22, FBXO11, FBXO32, FBXO42, FCRLB, FDXR, FEM1C, FEN1, FES, FETUB, FHL2, FIP1L1, FITM2, FKBP15, FLNA, FLOT1, FLT1, FLVCR2, FN1, FNBP4, FOSL1, FOXF2,
FOXO3, FOXS1, FRAT2, FRRS1, FSTL1, FTSJ1, FUCA1, FUT7, FYN, FYRD1, G6PC3, GADD45A, GADD45B, GARIN4, GARS1, GAS1, GAS2, GBA1, GBP2, GCC1, GCDH, GCLC, GDF15, GEMIN5, GFM2,
GGACT, GGNBP2, GGTA1P, GINS1, GJA1, GJB4, GLA, GLIPR1, GLIPR2, GLIS3, GLT8D2, GMEB2, GNG5, GNL1, GNS, GOLPH3L, GOSR1, GOT1, GPAT3, GPCPD1, GPR149, GPR153, GPR35, GPT2, GRHL2,
GRHL3, GRM8, GSDME, GSG1, GSK3A, GSTT1, GTF2F1, GTF3C6, GTPBP1, GTPBP4, GTSF1, GYS1, H1-3, H1-4, H2AC13, H2AC15, H2AC25, H2AC4, H2AC6, H2AC7, H2AC8, H2AJ, H2AZ2, H2BC13, H2BC15,
H2BC3, H2BC4, H2BC6, H2BC7, H2BC8, H2BC9, H2BP2, H3C1, H3C2, H3C3, H3C4, H3C7, H3C8, H4C1, H4C11, H4C12, H4C14, H4C16, H4C3, H4C4, H4C6, H4C8, H4C9, H6PD, HACD1,
HACD2, HAS2, HAT1, HAX1, HBP1, HBS1L, HDAC1, HDAC5, HDLBP, HERPUD1, HERPUD2, HEXIM1, HIGD2A, HIPK3, HJURP, HLX, HMBS, HMGN2, HMGXB3, HMOX1, HNRNPA2B1, HNRNPF, HNRNPH1, HNRNPH2, HNRNPH3,
HNRNPL, HNRNPU, HNRNPUL2, HOXA1, HOXA11, HOXA11-AS, HOXC13, HS2ST1, HSD17B7, HSPA14, HSPA5, HSPA8, HSPA9, HSPB1, IAH1, IARS1, ID2, IDS, IER2, IER3, IFITM2, IFITM3, IFRD1, IFT56, IFT80,
IGFBP6, IGFN1, IGSF11, IGSF23, IKZF5, IL18RAP, IL1R1, IL20RA, IL3RA, IL6, ILF2, IMPACT, ING1, ING5, INHBB, INSRR, IP6K2, IRF2, ISG20, ITGA3, ITGB7, ITIH1, ITIH4, ITPR3, ITPRIP,
JAG1, JAGN1, JDP2, JMJD8, JOSD1, JUNB, JUP, KANSL2, KAT7, KBTBD3, KBTBD4, KDM6B, KDM7A, KIF13A, KIF14, KIFC1, KIRREL1, KLC1, KLF10, KLF13, KLF5, KLHDC10, KLHL1, KLHL12, KLHL21,
KLHL24, KNL1, KPNA1, KPNA4, KRT8, KRT80, KXD1, LACC1, LARP1, LARP7, LARS1, LASP1, LATS2, LENG9, LETM2, LGALS3, LIAS, LIPN, LIPT2, LITAF, LMAN2, LMBRD1, LMO4, LMTK1, LONRF1,
LOX, LOXL2, LRIF1, LRRC14, LRRC4C, LRRC59, LRRC61, LRRC73, LRTM1, LSM14A, LTA4H, LTBR, LZTFL1, MACROD1, MAFF, MAGEB3, MAL2, MAN1B1, MAN2C1, MAP2K3, MAP3K3, MAP3K8, MAPK14, MARCHF6, MARK2,
MARS1, MASP1, MATR3, MBD6, MBNL2, MCM3, MDC1, MDN1, MED1, MEIG1, MEIS1, MEOX2, MFSD11, MFSD2A, MFSD8, MGST2, MIA2, MID1IP1, MIDEAS, MIIP, MIMS1, MIR130B, MIR29A, MIR301B, MIR30A,
MIR3960, MIR760, MIS12, MIS18BP1, MLC1, MLLT11, MMD, MMP19, MNDA, MNT, MOB4, MOCOS, MORC3, MORF4L1, MORF4L2, MPC2, MPG, MPP4, MRFAP1, MRI1, MROH1, MRPL49, MRPL51, MRPL52, MRPL54,
MRPS12, MSANTD3, MSL1, MSMO1, MTA3, MTAP, MTCH2, MTF1, MTHFD1L, MTHFD2, MTHFR, MTNR1A, MTTP, MUC20, MX1, MYC, MYD88, MYO1B, NAA38, NAB2, NAGK, NAPEPLD, NARS1, NAT10, NAXD,
NBR1, NCAPD2, NDRG1, NDUFA13, NDUFAF2, NDUFS3, NDUFS7, NEAT1, NECTIN3, NEK6, NEU2, NEURL4, NFAT5, NFE2L2, NFIB, NFIL3, NFKBIA, NFKBIL1, NFKBIZ, NFX1, NGEF, NIBAN2, NMNAT2, NMT1, NNAT,
NNT, NOL8, NOP16, NPM3, NPR1, NQO2, NR1D1, NR4A2, NRAP, NRDC, NSA2, NSMAF, NSUN4, NT5DC3, NTN4, NTRK1, NUAK2, NUDT13, NUDT21, NUF2, NUMB, NUP107, NUP35, NUPR1, NXN,
OCIAD1, OGFOD1, OGT, OLR1, OPLAH, OPTN, ORAI2, ORM1, ORMDL2, ORMDL3, OSMR, OTUD7B, OTULIN, OXNAD1, PABPC1, PAFAH1B2, PALM3, PANX1, PARP8, PATL1, PAWR, PCBP1, PCDHGB1, PCDHGB5, PCDHGC3,
PCF11, PCGF2, PCNX4, PCSK2, PDAP1, PDCD10, PDRG1, PDSS1, PDZD7, PEF1, PER1, PEX10, PEX16, PEX5, PFDN4, PGK1, PGM2, PGS1, PHC3, PHIP, PIK3CB, PIM1, PIM3, PIMREG, PINK1,
PIP5K1A, PITPNB, PKIA, PKMYT1, PKN3, PLA1A, PLD1, PLEC, PLEKHG2, PLEKHG3, PLEKHH2, PLEKHH3, PLIN2, PLIN3, PLIN4, PLK4, PLS3, PLSCR2, PLSCR4, PLXDC1, PNPLA2, POGLUT2, POLDIP3, POLE3, POLR2A,
POLR2M, POLR3E, POU2AF1, PPIA, PPL, PPM1F, PPP1CC, PPP1R10, PPP1R14B, PPP1R15B, PPP2R5A, PPT1, PRAF2, PRDM2, PRDX1, PRDX6, PREPL, PRICKLE1, PRKAG1, PRKAG2, PRKAR1A, PRKX, PRMT3, PRMT5, PRPF31,
PRR13, PRR3, PRSS22, PRTG, PRXL2C, PSAT1, PSEN1, PSMB2, PSMB3, PSMD5, PSME3, PSTPIP2, PTBP3, PTCD1, PTEN, PTGR3, PTGS2, PTK2B, PTP4A1, PTPN12, PTPN23, PTPRE, PTPRK, PTPRS, PURB,
PUS3, PXK, PYCR1, QTRT2, R3HCC1L, RAB1A, RAB21, RAB2A, RAB33B, RAB39B, RAB3IP, RAB40C, RAB5B, RABGEF1, RABGGTA, RAD21, RAD23B, RAD51, RAD51B, RANBP10, RANBP2, RANGAP1, RBFOX2, RBM33, RBM39,
RBM4, RC3H2, RCC2, RECQL4, RENBP, RFXANK, RHEB, RHOA, RHOBTB1, RHOC, RHOQ, RIN3, RIOK2, RMRP, RNASE4, RNASEK, RNF13, RNF149, RNF166, RNMT, RNU11, RNU12, RO60, RP1L1, RPIA,
RPL10A, RPL13A, RPL18, RPL23, RPL3, RPL39, RPL41, RPL9, RPS15, RPS20, RPS24, RPS6KA4, RPS6KB2, RPS6KL1, RREB1, RRM2, RRP15, RTN3, RTN4, RUNX3, RUSC2, RUVBL2, S100A14, S100PBP, SACM1L,
SACS, SAMD8, SAMHD1, SARNP, SARS1, SARS2, SAT1, SBF2, SBSN, SCAF11, SCML4, SCN3A, SCRIB, SDAD1, SDHB, SDHD, SEC23IP, SEC61A2, SEC63, SEL1L, SELENOF, SELENOI, SEMA4C, SEPHS2, SEPTIN2,
SEPTIN8, SERP2, SERPINF1, SERPINI1, SESTD1, SETD5, SF1, SF3B2, SFN, SFPQ, SFR1, SFRP4, SFXN3, SGO1, SGPP1, SH2B2, SH3BP4, SH3BP5, SH3BP5L, SH3PXD2B, SHC1, SHMT2, SIK3, SIL1, SIN3A,
SKIL, SLAIN2, SLC10A3, SLC16A14, SLC17A4, SLC19A2, SLC1A4, SLC20A1, SLC25A18, SLC25A27, SLC25A28, SLC25A30, SLC25A37, SLC26A2, SLC30A4, SLC31A1, SLC33A1, SLC35E2A, SLC35E3, SLC38A2, SLC38A7, SLC7A11, SLC9A9, SLPI, SMAD1,
SMAD6, SMAD7, SMARCAD1, SMC4, SMG7, SMG8, SMIM3, SMPDL3B, SMYD2, SNAPIN, SNORA21, SNORA2B, SNORA33, SNORA81, SNORD12, SNORD2, SNORD32A, SNORD43, SNRK, SNX24, SNX33, SNX5, SOCS6, SPARCL1, SPATA1,
SPEN, SPHK2, SPI1, SPINK13, SPIRE2, SPOP, SPRED1, SPRR1B, SPRY4, SPRYD4, SPTY2D1, SQSTM1, SREBF2, SRFBP1, SRGN, SRSF2, SRSF7, SSNA1, SSR1, SSU72, ST3GAL2, ST7, STAM, STARD5, STAT1,
STAT3, STEAP2, STIL, STK25, STK40, STMN1, STON1, STX6, SUCO, SUMO1, SUV39H2, SYNCRIP, SYNGR2, SYT17, TACO1, TAF15, TAF2, TARS1, TBC1D13, TBC1D15, TBC1D17, TBCE, TBL1X, TCF3, TCIRG1,
TCP11L2, TCTA, TDRD3, TECR, TEX22, TEX261, TFDP1, TFIP11, TFPT, TGFBI, TGIF1, THAP2, THEM4, THEM6, THUMPD1, TIAM1, TIGIT, TIMM8B, TIMP1, TINAGL1, TK1, TLCD3B, TLE1, TLR4, TLR5,
TM9SF4, TMBIM6, TMC6, TMC8, TMCO6, TMED2, TMEM192, TMEM220, TMEM237, TMEM258, TMEM33, TMEM62, TMEM9, TMPO, TMPRSS11F, TMX4, TNC, TNFAIP2, TNFAIP3, TNFAIP6, TNFRSF1A, TNFRSF1B, TNFSF4, TNK2, TNNI3K,
TNRC18, TNS2, TOMM40, TOMM6, TOP1, TOR1AIP1, TOR1AIP2, TOR3A, TPCN1, TPD52L1, TPD52L2, TPR, TRAM1L1, TRAM2, TRAPPC1, TRIB1, TRIB2, TRIB3, TRIM11, TRIM16, TRIM41, TRIM56, TRIP6, TRMT10A, TSNAXIP1,
TSPAN11, TSPAN31, TSPOAP1, TSSK6, TTC21B, TTC39B, TTC9C, TTI2, TTLL1, TUBA1A, TUBA1C, TUBB6, TULP3, TWIST2, TXLNB, TXLNG, TXN2, TXNDC12, TXNIP, TYRO3, UBALD2, UBB, UBE2D3, UBE2F, UBE2M,
UBR3, UBR4, UBR5, UCHL5, UGDH, UGP2, UQCR10, UQCRFS1, UQCRQ, USP2, USP36, USP43, USP44, USP49, USP8, UVSSA, VAPB, VASP, VEZF1, VIM, VPS26A, VPS28, VPS36, WBP1L, WBP2,
WDR36, WDR41, WDR7, WDR82, WDR90, WNT1, WNT10B, WWTR1, XBP1, XKRX, XPOT, XRCC5, XRCC6, XTBD1, YARS1, YBX3, YEATS2, YIPF2, YWHAG, ZBED3, ZBTB10, ZBTB44, ZBTB48, ZBTB7A, ZC2HC1A,
ZC3H10, ZCCHC2, ZDHHC24, ZFAND3, ZFAND4, ZFC3H1, ZFHX4, ZFYVE26, ZHX2, ZMAT5, ZNF18, ZRSR2P1, ZUP1, ZWINT, ZZEF1
